Organism: Homo sapiens
Source: LncTarD

Positively regulated targets (21):
- AGR2 (anterior gradient 2, protein disulphide isomerase family member): Hepatocellular carcinoma, ceRNA(miR-342-3p), cell proliferation(+);cell invasion(+);cell migration(+); PMID 32184630
- CCND1 (cyclin D1): Osteosarcoma, cell cycle(+); PMID 31974626
- CDK4 (cyclin dependent kinase 4): Osteosarcoma, cell cycle(+); PMID 31974626
- CDK6 (cyclin dependent kinase 6): Osteosarcoma, cell cycle(+); PMID 31974626
- Cyclin D1: Prostate cancer, cell proliferation(+);apoptosis process(-); PMID 31364108
- DHX9 (DExH-box helicase 9): Colorectal cancer, interact with mRNA, cell proliferation(+);cell invasion(+);cell migration(+);tumor growth(+);cell metastasis(+); PMID 33526059
- EGFR (epidermal growth factor receptor): Lung adenocarcinoma, ceRNA(miR-149-5p), chemoresistance(+);epithelial to mesenchymal transition(+); Non-small cell lung cancer, ceRNA(miR-769-5p), chemoresistance(+); PMID 31789388, 34821482
- FADS1 (fatty acid desaturase 1): Osteosarcoma, ceRNA(miR-1224-5p), cell proliferation(+);cell metastasis(+);; PMID 31419446
- FOXA1 (forkhead box A1): Lung adenocarcinoma, ceRNA(miR-302c-5p), cell growth(+); Papillary thyroid carcinoma, ceRNA(miR-302c-5p), cell growth(+); PMID 30359741, 34821482
- HMGA1 (high mobility group AT-hook 1): Colorectal cancer, transcriptional regulation, cell proliferation(+);cell invasion(+);cell migration(+);tumor growth(+);cell metastasis(+); PMID 33526059
- IGF2BP2 (insulin like growth factor 2 mRNA binding protein 2): Colorectal cancer, interact with mRNA, cell proliferation(+);cell invasion(+);cell migration(+);tumor growth(+);cell metastasis(+); PMID 33526059
- IL6 (interleukin 6): Nasopharynx carcinoma, ceRNA(miR-149-5p), tumorigenesis(+); Lung adenocarcinoma, ceRNA(miR-149-5p), chemoresistance(+);epithelial to mesenchymal transition(+); PMID 28987345, 31789388
- KDM2A (lysine demethylase 2A): Gastric cancer, ceRNA(miR-342-3p), cell proliferation(+);cell migration(+); Gastric cancer, ceRNA(miR-342-3p), cell proliferation(+);cell migration(+);cell invasion(+); PMID 30323616
- Ki67: Prostate cancer, cell proliferation(+);apoptosis process(-); PMID 31364108
- MMP9 (matrix metallopeptidase 9): Meningioma, ceRNA(miR-539), cancer progression(+);cell metastasis(+); PMID 29906745
- PAK1 (p21 (RAC1) activated kinase 1): Hepatocellular carcinoma, ceRNA(miR-485-5p), cell proliferation(+);apoptosis process(-);cell cycle(+);cell migration(+);cell invasion(+); PMID 31376654
- PRDX1 (peroxiredoxin 1): Head and neck squamous cell carcinoma, interact with mRNA, epithelial to mesenchymal transition(+); PMID 31429766
- RAF1 (Raf-1 proto-oncogene, serine/threonine kinase): Papillary thyroid carcinoma, ceRNA(miR-485-5p), cell migration(+);cell invasion(+);epithelial to mesenchymal transition(+); PMID 34821482
- RAP1A (RAP1A, member of RAS oncogene family): Nasopharynx carcinoma, ceRNA(miR-30a-3p), cell invasion(+);cell migration(+);epithelial to mesenchymal transition(+); PMID 31414345
- SPHK2 (sphingosine kinase 2): Papillary thyroid carcinoma, ceRNA(miR-613), cancer progression(+); PMID 30478856
- STC2 (stanniocalcin 2): Head and neck squamous cell carcinoma, apoptosis process(+);cell autophagy(+); PMID 31075234

Negatively regulated targets (9):
- CCNG2 (cyclin G2): Gastric cancer, epigenetic regulation, cell proliferation(+); PMID 32059342
- ERG (ETS transcription factor ERG): Colorectal cancer, interact with protein, cell proliferation(+);cell invasion(+);cell migration(+);epithelial to mesenchymal transition(+); PMID 31541369
- miR-1224-5p: Esophageal cancer, sponge, cell migration(+);cell invasion(+);epithelial to mesenchymal transition(+); Esophagus squamous cell carcinoma, sponge, cell metastasis(+);epithelial to mesenchymal transition(+); PMID 32534700, 34821482
- miR-338-3p: Epithelial ovarian cancer, sponge, cancer progression(+); PMID 30372802
- MIR206 (microRNA 206): Head and neck squamous cell carcinoma, interact with protein, apoptosis process(+);cell autophagy(+); Head and neck squamous cell carcinoma, sponge, AKT signaling pathway(+);cell cycle(+); PMID 31075234, 34821482
- MIR320A (microRNA 320a): Malignant glioma, transcriptional regulation, cancer progression(+); PMID 30825219
- MIR539 (microRNA 539): Non-small cell lung cancer, sponge, cell proliferation(+); PMID 34821482
- SPHK1 (sphingosine kinase 1): Colorectal cancer, ceRNA(miR-613), cell proliferation(+);cell migration(+);cell invasion(+);cancer progression(+); PMID 32821121
- WWC2 (WW and C2 domain containing 2): Colorectal cancer, transcriptional regulation, cell proliferation(+);cell invasion(+);cell migration(+);epithelial to mesenchymal transition(+); PMID 31541369

Regulator (lncRNA or gene): LINC00460 (long independently transcribed non-coding RNA 460)
